Set: Kyphoscoliotic Ehlers-Danlos syndrome due to lysyl hydroxylase 1 deficiency ORPHA:1900
Species: Homo sapiens
Database: Enrichr library Orphanet Augmented 2021
Set type: genes associated with a disease
Resource: http://www.orphadata.org/

Genes (101):
CD276, RAB13, SELENON, GANAB, GPX8, RRBP1, ARHGEF17, COLGALT1, SIX5, RRAS, MYO1C, CRTAP, KANK2, CDR2L, PDIA5, SMTN, NIBAN2, NDST1, CDC42EP1, VAT1, LOXL2, SHB, EPHA2, SNX33, FN1,
TRAM2, LMNA, SYDE1, PLOD1, TNFRSF12A, ITGB5, PLOD3, RAB3IL1, SERPINE1, ADAM9, COL6A1, P3H4, SRPX, ACTN4, PPIC, PDLIM7, HYAL2, FAM234A, CYB5R3, P4HA2, STEAP3, P3H1, B4GALT2, P4HB, CYFIP1,
LAMB2, TEAD4, FKBP9, DAG1, SPR, GLIS2, CD151, PLBD2, NT5DC2, SLC39A7, SHC1, CERCAM, NECTIN2, SH3GL1, PVR, GALNT2, BMP1, FKBP10, MARVELD1, PLXNB2, HDLBP, EHD2, TMEM214, AGRN, CAVIN1,
EXT2, RHBDF1, TUBB6, TSPAN4, MPZL1, TXNDC5, LAMC1, VKORC1, C11orf24, FAM114A1, RHOC, SLC12A4, CALU, PTMS, UBTD1, SLC4A2, POFUT1, SEC61A1, RCN1, SERPINH1, CCN1, QSOX1, KDELR2, HSPG2, KDELR1,
FSTL3
